# longitudinal sarcoplasmic reticulum

Organism: Bos taurus
Source: Gene Ontology annotations
Aspect: cellular component
Evidence codes: ISS sequence or structural similarity

The portion of the free sarcoplasmic reticulum consisting of longitudinal tubules that connect terminal cisternae.

Genes annotated directly (1):
- DHRS7C (dehydrogenase/reductase 7C): located in, ISS

Identifier: GO:0014801
Parent terms: is a cellular anatomical structure; part of sarcoplasmic reticulum
